Pathway: Metipranolol Action Pathway
Species: Rattus norvegicus
Database: PathWhiz, Enrichment Map gene sets
Identifier: PW000644
Note: members projected from human orthologs

Genes (39):
- Atp1a2 (ATPase Na+/K+ transporting subunit alpha 2)
- Atp1b3 (ATPase Na+/K+ transporting subunit beta 3)
- Cacna2d2 (calcium voltage-gated channel auxiliary subunit alpha2delta 2)
- Sntb1 (syntrophin, beta 1)
- Atp1a1 (ATPase Na+/K+ transporting subunit alpha 1)
- Kcna5 (potassium voltage-gated channel subfamily A member 5)
- Kcnj11 (potassium inwardly-rectifying channel, subfamily J, member 11)
- Atp1a4 (ATPase Na+/K+ transporting subunit alpha 4)
- Kcnj8 (potassium inwardly-rectifying channel, subfamily J, member 8)
- Atp1a3 (ATPase Na+/K+ transporting subunit alpha 3)
- Hcn4 (hyperpolarization activated cyclic nucleotide-gated potassium channel 4)
- Adrb1 (adrenoceptor beta 1)
- Kcnj5 (potassium inwardly-rectifying channel, subfamily J, member 5)
- Kcnq1 (potassium voltage-gated channel subfamily Q member 1)
- Kcnd3 (potassium voltage-gated channel subfamily D member 3)
- Kcne2 (potassium voltage-gated channel subfamily E regulatory subunit 2)
- Cacna1g (calcium voltage-gated channel subunit alpha1 G)
- Fxyd2 (FXYD domain-containing ion transport regulator 2)
- Chrm2 (cholinergic receptor, muscarinic 2)
- Snta1 (syntrophin, alpha 1)
- Abcc9 (ATP binding cassette subfamily C member 9)
- Scn5a (sodium voltage-gated channel alpha subunit 5)
- Slc8a1 (solute carrier family 8 member A1)
- Dlg1 (discs large MAGUK scaffold protein 1)
- Atp1b2 (ATPase Na+/K+ transporting subunit beta 2)
- Prkaca (protein kinase cAMP-activated catalytic subunit alpha)
- Cacna1c (calcium voltage-gated channel subunit alpha1 C)
- Kcnj3 (potassium inwardly-rectifying channel, subfamily J, member 3)
- Atp1b1 (ATPase Na+/K+ transporting subunit beta 1)
- Abcc8 (ATP binding cassette subfamily C member 8)
- Kcnk1 (potassium two pore domain channel subfamily K member 1)
- Kcnj2 (potassium inwardly-rectifying channel, subfamily J, member 2)
- Kcnh2 (potassium voltage-gated channel subfamily H member 2)
- Cacnb1 (calcium voltage-gated channel auxiliary subunit beta 1)
- Atp2a2 (ATPase sarcoplasmic/endoplasmic reticulum Ca2+ transporting 2)
- Kcne1 (potassium voltage-gated channel subfamily E regulatory subunit 1)
- Cacna1h (calcium voltage-gated channel subunit alpha1 H)
- Kcnj4 (potassium inwardly-rectifying channel, subfamily J, member 4)
- Tpm2 (tropomyosin 2)
